# USP47

Organism: Homo sapiens
Source: Harmonizome dataset Pathway Commons Protein-Protein Interactions
Set type: interacting protein
Association: protein-protein associations from low-throughput or high-throughput protein-protein interaction data
Measurement: association by data aggregation

ubiquitin specific peptidase 47.  (NCBI Entrez Gene Database, 55031)

Genes (88):
ACIN1, APC, ARIH1, ATP6V1H, BCL11B, BDH1, BORA, BTRC, CBR1, CDC25A, CDC25B, CDC34, CEP57, CLPX, COPS4, CPSF1, CSE1L, CTU1, CUL1, DDX19A, DDX41, DDX6, DNAJA1, ELAVL1, ELP1,
ETV6, FBXW11, GMPPB, GPRASP2, GRK5, HDAC6, HIVEP1, HIVEP2, HPX, IQCB1, KATNA1, KDM1A, KEAP1, KRT79, LCN2, MED29, MED9, MOCS3, MYO10, NRDC, NSUN2, NUDC, NUP160, NUP50, NXF1,
OGT, PDCD4, PDXDC1, PLA2G2A, PLAA, PML, PRKACA, PRPF8, PUF60, RANGAP1, RNF20, SEC16A, SERBP1, SERPINB4, SF3A1, SIRT7, SKP1, SLC25A10, SMARCC1, SNCA, SRRM2, SUN2, TF, TFAP4, TIMM50,
TRIM27, TUBGCP2, TUBGCP3, UBC, UPF1, URM1, USP15, USP37, USP7, USP9X, WDR44, ZMYM3, ZRANB1

Link: http://www.ncbi.nlm.nih.gov/gene/55031
